E4F1 (E4F transcription factor 1)
Homo sapiens, ChEA3, ARCHS4 co-expression library

Content: the 300 genes whose expression follows the factor's most closely across public RNA-seq samples

Co-expressed genes (300):
DNASE1L2, FZR1, MSLNL, WFIKKN1, RABL6, TIGD5, DMPK, LRFN4, EME2, RECQL4, KAZALD1, RAB26, MCRIP2, P2RY11, OR6L2P, JMJD8, SLFNL1, CSNK1D, ZNF276, HAGHL, RNF225, MFSD12, SPSB2, ZNF831, ACP4,
CIMAP1B, CACTIN, DUS1L, ZNF446, MAP3K12, RAB11FIP3, SLC33A2, PAQR4, ZNF646, TMEM184A, ANTKMT, ARHGDIA, PTOV1, CDT1, TMEM259, TELO2, RTEL1-TNFRSF6B, BRICD5, PRR25, TMC5, CPSF1, RNF40, GLI4, GGA3, PKMYT1,
TFAP2A, MCCD1, STK11, WASH6P, ANAPC2, LENEP, MC1R, ZNF598, CHTF18, HGS, CAPN15, HDAC10, MZF1, LONP1, RHOT2, ZNF324, SLC38A10, NEURL4, ARFGAP1, BRD9, INTS1, MOGS, SCRIB, PGP, TSSK5P,
AMH, LZTR1, SPHK2, MAPK8IP3, ARRDC1, INPPL1, TAOK2, TRIM41, SLC25A10, SH3GLB2, GGCX, HSD17B1P1, PCNX3, DCAF15, CIRBP, CLASRP, OGFR, SNRNP70, MED16, NDOR1, BTBD2, FASTK, TONSL, CAMTA2, REXO1,
SYMPK, SF3A2, ERF, HSF1, SBNO2, ZBTB45, HEXIM1, SRRT, POLRMT, CTU2, CLUH, LMF2, FBRS, INTS11, ST3GAL2, ATP13A1, PIEZO1, ZFPM1, LENG8, LRRC24, SBF1, PPP1R12C, RRP7A, PKD1P1, NOC2L,
PPP1R16A, SURF6, NAPRT, SNAPC4, TNRC18, CIC, TBL3, NELFB, TMEM120B, CLCN7, WDR24, CSNK1G2, LZTS2, RTEL1, ACADVL, TAF1C, DBNL, RHPN1, ABCA7, GIGYF1, GNB2, GRK6, KMT2B, PKN3, UPF1,
SREBF1, POLD1, CHERP, MED25, MBD3, HMG20B, IRF2BP1, MROH1, ZNF629, DNM2, ATN1, ZMIZ2, EML3, U2AF2, CBX8, DVL1, MIB2, ZNF865, TAS1R3, MID1IP1, SCYL1, ULK1, PFKL, SKIC2, MAFK,
UFSP1, PRR12, RAVER1, ATAD3A, SLC4A2, FBXL19, PPP6R1, INO80E, GPAA1, MLST8, UBALD1, KIFC2, SELENOO, ZBTB7B, CORO1B, ZNF512B, TRIM28, ZNF787, FBRSL1, GAK, THOP1, SLC2A4RG, TUBGCP6, WDR90, DVL2,
XAB2, TRMT2A, NCLN, MAP3K11, MAZ, BOP1, MAN2C1, NPEPL1, PPP1R35, DHX34, SLC16A3, ZFTRAF1, SHARPIN, CIMAP1A, DDIT4, VARS1, METRN, MYBBP1A, FBXW5, DENND4B, GTPBP6, AKT1, PRRC2A, RAB35, FAAP100,
DOT1L, SETD1A, RNF224, TMPRSS9, HPDL, RPUSD1, DDX11, SART1, PKN1, ATAD3B, PRSS53, FANCA, SLC75A1, DPP7, IER5L, ABHD17A, ACAP3, TRAF7, TRABD, USP19, ECI1, DDX54, SDF4, ZNF692, GRK2,
KMT2D, SCAF1, DAZAP1, H2AC19, AMDHD2, SMG5, STUB1, PES1, AKT1S1, LRRC14, PNPLA6, MTA1, TYK2, EEF1D, SSBP4, IMPDH1, TRAF4, UBTF, CCDC78, KLHL17, PILRB, ARHGAP4, MAN1B1, CUL9, PPP1R9B,
MAMDC4, ATXN7L3, AKAP8L, REPIN1, ARFGAP2, SIX5, EDC4, MLLT6, H3C15, H3C14, SGSM2, ESRRA, STRN4, PRKCSH, SLC52A2, POM121, PIGQ, CHPF2, WASH2P, RBM42, SRRM2, OPLAH, FAM193B, MAP2K2, LRRC45
